Organism: Homo sapiens
Source: DisGeNET, all sources
Class: Pathologic Function

Score 0.1 to 0.3 (12):
FAH, GPC4, GPC3, HNF4A, INSR, KCNJ11, LBR, SLC16A1, ABCC8, HNF1A, UCP2, DIS3L2

Disease: Islets of Langerhans hyperplasia
UMLS: C0597167
